PRC1-AS1
Homo sapiens, miEAA, NPInter mature

microRNAs (6):
- hsa-miR-760
- hsa-miR-204-3p
- hsa-miR-211-3p
- hsa-miR-212-5p
- hsa-miR-542-3p
- hsa-miR-6884-5p
